microRNA set: GO0045294 alpha catenin binding
Species: Homo sapiens
Database: miEAA, miRWalk GO mature

microRNAs (38):
hsa-miR-3928-3p, hsa-miR-335-5p, hsa-miR-30a-5p, hsa-miR-661, hsa-miR-221-3p, hsa-miR-155-5p, hsa-miR-559, hsa-miR-138-5p, hsa-miR-10b-5p, hsa-miR-194-5p, hsa-miR-29c-3p, hsa-miR-31-5p, hsa-miR-1-3p, hsa-miR-331-3p, hsa-miR-10a-5p, hsa-miR-532-3p, hsa-miR-1226-3p, hsa-miR-375-3p, hsa-miR-30c-5p, hsa-miR-145-5p, hsa-miR-615-3p, hsa-miR-34a-5p, hsa-miR-103a-3p, hsa-miR-128-3p, hsa-miR-222-3p,
hsa-miR-744-5p, hsa-miR-214-3p, hsa-miR-125b-5p, hsa-miR-320b, hsa-miR-200a-3p, hsa-miR-16-5p, hsa-miR-196a-5p, hsa-miR-320a-3p, hsa-miR-124-3p, hsa-miR-130b-5p, hsa-miR-204-5p, hsa-miR-27b-5p, hsa-miR-196b-5p
